Organism: Bos taurus
Source: Gene Ontology annotations
Aspect: biological process
Evidence codes: IBA biological aspect of ancestor; IEA electronic annotation

Genes annotated directly (4):
- IGF2R (insulin like growth factor 2 receptor): involved in, IBA
- M6PR (mannose-6-phosphate receptor, cation dependent): involved in, IEA; IBA
- SCARB2 (scavenger receptor class B member 2): involved in, IBA; IEA
- ZFYVE16 (zinc finger FYVE-type containing 16): involved in, IBA

Genes annotated directly: involved in, IEA (9):
LAPTM5, NEDD4, VPS4A, GGA3, SORL1, SNX16, VPS54, GCC2, VPS53

Further genes annotated to more specific terms (3):
- HSPA8 (heat shock protein family A (Hsp70) member 8)
- LAMP2 (lysosomal associated membrane protein 2)
- GNPTAB (N-acetylglucosamine-1-phosphate transferase subunits alpha and beta)

GO term: protein targeting to lysosome
The process of directing proteins towards the lysosome using signals contained within the protein.
Identifier: GO:0006622
Synonyms: protein-lysosome targeting
Parent terms: is a protein targeting to vacuole; is a lysosomal transport; is a protein localization to lysosome
Child terms with annotated genes: N-glycan processing to lysosome (1); protein targeting to lysosome involved in chaperone-mediated autophagy (2)
